Organism: Macaca mulatta
Source: Gene Ontology annotations
Aspect: biological process
Evidence codes: IEA electronic annotation

Genes annotated directly (2):
- SLC3A2 (solute carrier family 3 member 2): involved in, IEA
- SLC7A5 (solute carrier family 7 member 5): involved in, IEA

Further genes annotated to more specific terms (1):
SLC15A4

GO term: L-histidine transport
The directed movement of a L-histidine into, out of or within a cell, or between cells, by means of some agent such as a transporter or pore.
Identifier: GO:1902024
Parent terms: is a aromatic amino acid transport; is a basic amino acid transport; is a L-amino acid transport
Child terms with annotated genes: L-histidine transmembrane export from vacuole (1)
